Organism: Homo sapiens
Source: Probes & Drugs

Targets (9):
- CYP1A2 (cytochrome P450 family 1 subfamily A member 2): biochemical pActivity 4.5
- GRIN1 (glutamate ionotropic receptor NMDA type subunit 1): biochemical pActivity 5.5
- GRIN2A (glutamate ionotropic receptor NMDA type subunit 2A): biochemical pActivity 6.18
- GRIN2B (glutamate ionotropic receptor NMDA type subunit 2B): biochemical pActivity 5.5
- GRIN2C (glutamate ionotropic receptor NMDA type subunit 2C): biochemical pActivity 5.5
- GRIN2D (glutamate ionotropic receptor NMDA type subunit 2D): biochemical pActivity 5.5
- GRIN3A (glutamate ionotropic receptor NMDA type subunit 3A): biochemical pActivity 5.5
- GRIN3B (glutamate ionotropic receptor NMDA type subunit 3B): biochemical pActivity 5.5
- KDM4E (lysine demethylase 4E): biochemical pActivity 4.4

Compound: L-AP5
